# carbon-carbon lyase activity

Organism: Escherichia coli K-12
Source: Gene Ontology annotations
Aspect: molecular function
Evidence codes: IDA direct assay; IEA electronic annotation

Catalysis of the cleavage of C-C bonds by other means than by hydrolysis or oxidation, or conversely adding a group to a double bond.

Genes annotated directly (1):
- garL (alpha-dehydro-beta-deoxy-D-glucarate aldolase): enables, IDA PMID:9772162

Genes annotated directly: enables, IEA (4):
- thiC (phosphomethylpyrimidine synthase)
- gadA (glutamate decarboxylase A)
- gadB (glutamate decarboxylase B)
- tnaA (tryptophanase)

Further genes annotated to more specific terms (68):
- arnA (fused UDP-4-amino-4-deoxy-L-arabinose formyltransferase/UDP-glucuronate dehydrogenase)
- gatY (tagatose-1,6-bisphosphate aldolase 2)
- scpB (methylmalonyl-CoA decarboxylase)
- hemE (uroporphyrinogen decarboxylase)
- oxc (oxalyl-CoA decarboxylase)
- folB (dihydroneopterin aldolase)
- prpB (2-methylisocitrate lyase)
- trpD (anthranilate synthase subunit TrpD)
- queD (6-carboxy-5,6,7,8-tetrahydropterin synthase)
- rhaD (rhamnulose-1-phosphate aldolase)
- fsaB (fructose-6-phosphate aldolase 2)
- menB (1,4-dihydroxy-2-naphthoyl-CoA synthase)
- gcl (glyoxylate carboligase)
- ubiX (flavin prenyltransferase)
- purK (5-(carboxyamino)imidazole ribonucleotide synthase)
- fsaA (fructose-6-phosphate aldolase 1)
- maeA (malate dehydrogenase (oxaloacetate-decarboxylating))
- speF (inducible ornithine decarboxylase)
- dgoA (2-dehydro-3-deoxy-6-phosphogalactonate aldolase)
- pabC (aminodeoxychorismate lyase)
- lysA (diaminopimelate decarboxylase)
- pabA (aminodeoxychorismate synthase subunit 2)
- ldcC (lysine decarboxylase 2)
- ydjI (L-glycero-L-galacto-octuluronate-1-phosphate aldolase)
- deoC (deoxyribose-phosphate aldolase)
- sgbH (3-keto-L-gulonate-6-phosphate decarboxylase SgbH)
- nanA (N-acetylneuraminate lyase)
- cadA (lysine decarboxylase 1)
- yihT (6-deoxy-6-sulfofructose-1-phosphate aldolase)
- dfp (fused 4'-phosphopantothenoylcysteine decarboxylase and phosphopantothenoylcysteine synthetase)
- adiA (arginine decarboxylase, degradative)
- ltaE (low-specificity L-threonine aldolase)
- citF (citrate lyase alpha subunit)
- fbaB (fructose-bisphosphate aldolase class I)
- tdcB (catabolic threonine dehydratase)
- ulaD (3-keto-L-gulonate-6-phosphate decarboxylase UlaD)
- ubiD (3-octaprenyl-4-hydroxybenzoate decarboxylase)
- phr (deoxyribodipyrimidine photolyase)
- kbaY (tagatose-1,6-bisphosphate aldolase 1)
- folX (dihydroneopterin triphosphate 2'-epimerase)
- panD (aspartate 1-decarboxylase proenzyme)
- trpC (fused indole-3-glycerol phosphate synthase/phosphoribosylanthranilate isomerase)
- eda (KHG/KDPG aldolase)
- lsrF (3-hydroxy-2,4-pentadione 5-phosphate thiolase)
- ubiC (chorismate lyase)
- glyA (serine hydroxymethyltransferase)
- pck (phosphoenolpyruvate carboxykinase (ATP))
- trpE (anthranilate synthase subunit TrpE)
- thiH (2-iminoacetate synthase)
- fucA (L-fuculose-phosphate aldolase)
- yfaU (2-keto-3-deoxy-L-rhamnonate aldolase)
- citE (citrate lyase beta subunit)
- ppc (phosphoenolpyruvate carboxylase)
- pyrF (orotidine-5'-phosphate decarboxylase)
- yagE (2-dehydro-3-deoxygluconate aldolase)
- moaA (GTP 3',8'-cyclase)
- fbaA (fructose-bisphosphate aldolase class II)
- speA (biosynthetic arginine decarboxylase)
- mhpE (4-hydroxy-2-oxovalerate aldolase)
- MadA
- speD (S-adenosylmethionine decarboxylase proenzyme)
- maeB (malate dehydrogenase (oxaloacetate-decarboxylating) (NADP(+)))
- ygbL (putative 3-oxo-tetronate 4-phosphate decarboxylase YgbL)
- psd (phosphatidylserine decarboxylase proenzyme)
- aceA (isocitrate lyase)
- speC (constitutive ornithine decarboxylase)
- ribB (3,4-dihydroxy-2-butanone-4-phosphate synthase)
- yjhH (putative 2-dehydro-3-deoxy-D-pentonate aldolase)

Identifier: GO:0016830
Parent terms: is a lyase activity
Child terms with annotated genes: DNA photolyase activity (1); 3,4-dihydroxy-2-butanone-4-phosphate synthase activity (1); tryptophanase activity (1); carboxy-lyase activity (31); aldehyde-lyase activity (25); oxo-acid-lyase activity (13); 2-iminoacetate synthase activity (1); GTP 3',8'-cyclase activity (1); phosphomethylpyrimidine synthase activity (1)
